Gene list: B-WICH complex
Species: Homo sapiens
Database: Harmonizome dataset GO Cellular Component Annotations 2025
Link: http://amigo.geneontology.org/amigo/term/GO:0110016
Set type: cellular component
Association: gene-cellular component associations from curated gene annotations
Measurement: association by literature curation

Genes (8):
BAZ1B, DDX56, DEK, ERCC6, MYBBP1A, MYO1E, SF3B1, SMARCA5
